chromosome breakage
Mus musculus (genes given as human orthologs), Harmonizome dataset MPO Gene-Phenotype Associations

A type of chromosomal aberration characterized by an increased susceptibility to chromosomal breakage induced by treatment of cultured lymphocytes with agents such as chemical mutagens, irradiation, and alkylating agents. (Human Phenotype Ontology, HP_0003220)

Link: http://www.informatics.jax.org/searches/Phat.cgi?id=MP:0004028
Set type: phenotype
Association: gene-phenotype associations from phenotyping studies of knockout mice
Measurement: association by various assays depending on phenotype

Genes (50):
PARP1 FUS NHEJ1 USP1 SMC1A RPA1 MCM9 ATM BLM FANCC HUS1 TYR MDC1 RECQL FANCG COPS5 MCM8 MCPH1 XRCC4 MYC MCM4 FANCA RAG1 LIG4 MBD1
MAD2L1 RNF8 NBN NPM1 REV3L MET SLX1A TP53 MRE11 RECQL4 MUS81 TP53BP1 CHFR UIMC1 POLQ XRCC5 HMGB1 LATS2 BUB1B SLX4 SIRT6 PARP2 DCLRE1C ANXA7 ATR
